abnormal cell physiology
Mus musculus, Mouse Genome Informatics, Mammalian Phenotype annotations of single-gene genotypes

any functional anomaly of the vital processes of the cell

Identifier: MP:0005621
Parent terms: is a cellular phenotype
Child terms with annotated genes: abnormal cell death (1479); abnormal cell proliferation (1230); abnormal cell cycle (513); abnormal redox activity (167); abnormal cellular cholesterol metabolism (7); abnormal cell adhesion (95); abnormal glial cell physiology (101); abnormal cellular glucose uptake (87); abnormal osteoblast physiology (68); abnormal cell differentiation (810); abnormal cellular replicative senescence (71); abnormal autophagy (106); abnormal vesicle-mediated transport (140); abnormal lipid oxidation (50); abnormal cellular respiration (157); abnormal epigenetic regulation of gene expression (74); abnormal hepatoblast physiology (2); abnormal neural crest cell physiology (41); abnormal cilium physiology (59); abnormal intestinal goblet cell physiology (5); abnormal intracellular organelle physiology (536); abnormal cell exfoliation (33); abnormal cellular response to radiation (102); abnormal cellular response to DNA damaging agent (31); abnormal cellular response to oxidative stress (49); abnormal germ cell physiology (250); abnormal fibroblast physiology (242); abnormal DNA-templated transcription (1); abnormal cell motility (887)
Further genes annotated only to more specific terms: 3896

Genes whose perturbation gives this phenotype (283):
- Adar: Adar<tm1Olds>/Adar<tm1Olds> PMID:21173229
- Aifm1: Aifm1<tm1Pngr>/Y PMID:11279485
- Aldh1l2: Aldh1l2<tm2e(KOMP)Wtsi>/Aldh1l2<tm2e(KOMP)Wtsi> PMID:33168096
- Alkbh1: Alkbh1<tm1Klng>/Alkbh1<tm1Klng> PMID:22965116
- Ap2m1: Ap2m1<tm1Ohno>/Ap2m1<tm1Ohno> PMID:16227583
- Apbb1: Apbb1<tm1Trus>/Apbb1<tm1Trus> PMID:17121854
- Apc: Apc<Min>/Apc<Min> PMID:22344573
- App: App<tm1Cep>/App<tm1Cep> PMID:8798542; App<tm1Cep>/App<+> PMID:8798542; App<tm1.1Cep>/App<tm1.1Cep> PMID:8798542; 1 more
- Appl1: Appl1<tm1.2Test>/Appl1<tm1.2Test> PMID:26445298
- Appl2: Appl2<tm1.1Test>/Appl2<tm1.1Test> PMID:26445298
- Arfrp1: Arfrp1<tm1Asch>/Arfrp1<tm1Asch> PMID:18662990
- Arid3a: Arid3a<tm1Pwt>/Arid3a<tm1Pwt> PMID:20680960
- Arnt2: Arnt2<tm1Mcs>/Arnt2<tm1Mcs> PMID:11381139
- Arrdc1: Arrdc1<tm1(KOMP)Vlcg>/Arrdc1<tm1(KOMP)Vlcg> PMID:27462458
- Arrdc4: Arrdc4<tm1(KOMP)Vlcg>/Arrdc4<tm1(KOMP)Vlcg> PMID:27462458
- Ash2l: Ash2l<Gt(S3-11A1)Sor>/Ash2l<Gt(S3-11A1)Sor> PMID:20463296
- Atad5: Atad5<Gt(RRF055)Byg>/Atad5<+> PMID:21901109
- Atat1: Atat1<tm1(KOMP)Vlcg>/Atat1<tm1(KOMP)Vlcg> PMID:23720746
- Atf6: Atf6<tm1.1Rjk>/Atf6<tm1.1Rjk> PMID:17765679
- Atmin: Atmin<tm1.1Axbe>/Atmin<tm1.1Axbe> PMID:20889973
- Atp7a: Atp7a<tm1.2Mlke>/Y PMID:27293072
- Atxn7l3: Atxn7l3<tm1(KOMP)Wtsi>/Atxn7l3<tm1(KOMP)Wtsi> PMID:25228644
- B4galt6: B4galt6<tm1Kfk>/B4galt6<tm1Kfk> PMID:23882130
- Bace1: Bace1<tm1Nn>/Bace1<tm1Nn> PMID:15824102
- Bace2: Bace2<tm1Bdes>/Bace2<tm1Bdes> PMID:15987683
- Bcar1: Bcar1<tm1Hhi>/Bcar1<tm1Hhi> PMID:9697697
- Brca2: Brca2<tm1Mhun>/Brca2<+> PMID:14981540
- Brip1: Brip1<Gt(RRI409)Byg>/Brip1<Gt(RRI409)Byg> PMID:26490168
- Brpf1: Brpf1<tm1d(EUCOMM)Wtsi>/Brpf1<tm1d(EUCOMM)Wtsi> PMID:27939640; Brpf1<tm1d(EUCOMM)Wtsi>/Brpf1<+> PMID:27939640
- Bst2: Bst2<tm1.1Bsz>/Bst2<tm1.1Bsz> PMID:22025715
- Bub1b: Bub1b<tm1Jvd>/Bub1b<tm1Jvd> PMID:15208629
- Calr: Calr<tm1Star>/Calr<tm1Star> PMID:10739657
- Casp9: Casp9<tm1Mak>/Casp9<tm1Mak> PMID:9708736
- Cbx8: Cbx8<tm1.1Hko>/Cbx8<tm1.1Hko> PMID:22094252
- Ccdc47 (coiled-coil domain containing 47): Ccdc47<tm1Hta>/Ccdc47<tm1Hta> PMID:17204322
- Ccm2: Ccm2<Gt(RRG051)Byg>/Ccm2<+> PMID:16037064
- Ccne1: Ccne1<tm1Jro>/Ccne1<tm1Jro> PMID:16023597
- Cd44: Cd44<tm1Mak>/Cd44<tm1Mak> PMID:9310473
- Cda: Cda<tm1d(EUCOMM)Wtsi>/Cda<tm1d(EUCOMM)Wtsi> PMID:36496104
- Cdk2ap1: Cdk2ap1<tm1Dtw>/Cdk2ap1<tm1Dtw> PMID:19229340
- Cdk5rap1: Cdk5rap1<tm1.2Tomik>/Cdk5rap1<tm1.2Tomik> PMID:25738458
- Cdkal1: Cdkal1<tm1.2Tomik>/Cdkal1<tm1.2Tomik> PMID:21841312
- Cdkn1a: Cdkn1a<tm1Tyj>/Cdkn1a<tm1Tyj> PMID:11551927
- Cdkn2a: Cdkn2a<tm1Cjs>/Cdkn2a<tm1Cjs> PMID:9393858; Cdkn2a<tm1Nesh>/Cdkn2a<tm1Nesh> PMID:14724566; Cdkn2a<tm1Rdp>/Cdkn2a<tm1Rdp> PMID:14724566; 1 more
- Cdkn2b (cyclin dependent kinase inhibitor 2B): Cdkn2b<tm1Bbd>/Cdkn2b<tm1Bbd> PMID:10880462
- Cert1: Cert1<Gt(RRF047)Byg>/Cert1<Gt(RRF047)Byg> PMID:19139267
- Chek2: Chek2<tm1Pjs>/Chek2<tm1Pjs> PMID:17174984
- Chmp5 (charged multivesicular body protein 5): Chmp5<tm1Gho>/Chmp5<tm1Gho> PMID:16567502
- Chuk: Chuk<tm1Ver>/Chuk<tm1Ver> PMID:10346820
- Cimap3: Cimap3<tm1.1Heli>/Cimap3<+> PMID:20643351
- Clasp2: Clasp2<tm1Gal>/Clasp2<tm1Gal> PMID:17113391
- Clcn5: Clcn5<tm2.1Tjj>/Y PMID:20430975; Clcn5<tm1Tjj>/Y PMID:20430975
- Clp1: Clp1<tm1.1Pngr>/Clp1<tm1.1Pngr> PMID:23474986
- Cpap: Cpap<tm1a(EUCOMM)Wtsi>/Cpap<tm1a(EUCOMM)Wtsi> PMID:23166506
- Cpeb4: Cpeb4<tm1a(EUCOMM)Wtsi>/Cpeb4<tm1a(EUCOMM)Wtsi> PMID:27381259
- Crtc3: Crtc3<tm1Mmy>/Crtc3<tm1Mmy> PMID:21164481
- Ctbs: Ctbs<tm1Tbec>/Ctbs<tm1Tbec> PMID:22465033
- Cul1: Cul1<tm1Rsjo>/Cul1<tm1Rsjo> PMID:10508527; Cul1<tmTye>/Cul1<tmTye> PMID:10531039
- Cysltr1: Cysltr1<tm1Ykn>/Cysltr1<tm1Ykn> PMID:11932261
- Dad1: Dad1<tm1Wnt>/Dad1<tm1Wnt> PMID:10720432
- Dclre1a (DNA cross-link repair 1A): Dclre1a<tm1Roka>/Dclre1a<tm1Roka> PMID:10848582
- Dclre1c: Dclre1c<tm2Mcow>/Dclre1c<tm2Mcow> PMID:15699179
- Derl2: Derl2<tm1.2Hpl>/Derl2<tm1.2Hpl> PMID:21220515
- Dkc1: Dkc1<tm1Ppp>/Dkc1<+> PMID:12522253; Dkc1<tm1Ppp>/Y PMID:12522253; Dkc1<tm2Pjma>/Y PMID:19391112; 1 more
- Dnm1l: Dnm1l<Py>/Dnm1l<Py> PMID:20585624
- Dnm2: Dnm2<tm1.1Ics>/Dnm2<tm1.1Ics> PMID:20858595
- Dot1l: Dot1l<tm1.1Tche>/Dot1l<tm1.1Tche> PMID:18787701
- Dph1: Dph1<tm1Bhr>/Dph1<tm1Bhr> PMID:22869748
- E2f2: E2f2<tm1Zubi>/E2f2<tm1Zubi> PMID:11511364
- E2f3: E2f3<tm1.2Gle>/E2f3<tm1.2Gle> PMID:11511364; E2f3<tm1Lees>/E2f3<tm1Lees> PMID:10733529; E2f3<tm1Lees>/E2f3<+> PMID:10733529; 1 more
- Eef2: Eef2<tm1.1Lepp>/Eef2<tm1.1Lepp> PMID:22869748
- Ehd1: Ehd1<tm1Mhor>/Ehd1<tm1Mhor> PMID:16445686
- Ehmt2: Ehmt2<tm1Yshk>/Ehmt2<tm1Yshk> PMID:12130538
- Eif2ak2: Eif2ak2<tm1Ajs>/Eif2ak2<tm1Ajs> PMID:22633459
- Eif2ak3: Eif2ak3<tm1Dron>/Eif2ak3<tm1Dron> PMID:17765679
- Eif4e: Eif4e<tm1.1Lfur>/Eif4e<tm1.1Lfur> PMID:20679199
- Eif4ebp1: Eif4ebp1<tm1Nso>/Eif4ebp1<tm1Nso> PMID:11590436
- Eif6: Eif6<tm1Sbif>/Eif6<+> PMID:18784653
- Ep300: Ep300<tm1Dli>/Ep300<tm1Dli> PMID:9590171
- Eps8: Eps8<tm1Ppdf>/Eps8<tm1Ppdf> PMID:17018287
- Ercc2: Ercc2<tm2(ERCC2)Jhjh>/Ercc2<tm2(ERCC2)Jhjh> PMID:16904611
- Ercc6: Ercc6<tm1Gvh>/Ercc6<tm1Gvh> PMID:9150142
- Ercc6l: Ercc6l<tm1.2Ajlc>/Y PMID:30232008; Ercc6l<tm1.2Ajlc>/Ercc6l<+> PMID:30232008
- Ern1: Ern1<tm1Rjk>/Ern1<tm1Rjk> PMID:17765679
- F2r: F2r<tm1Ajc>/F2r<tm1Ajc> PMID:8632823; F2r<tm1Ajc>/F2r<tm1Ajc> PMID:11850418
- Faap20: Faap20<tm1(KOMP)Mbp>/Faap20<tm1(KOMP)Mbp> PMID:25917546
- Fanca: Fanca<tm1.1Wong>/Fanca<tm1.1Wong> PMID:12913077
- Fbln7: Fbln7<tm1.1Hiya>/Fbln7<tm1.1Hiya> PMID:29730503
- Fbxo22: Fbxo22<em1Mkt>/Fbxo22<em1Mkt> PMID:26868148
- Fen1: Fen1<tm3Klng>/Fen1<tm3Klng> PMID:18559501; Fen1<tm2.1Bhsh>/Fen1<tm2.1Bhsh> PMID:24608430; Fen1<tm3.1Bhsh>/Fen1<tm3.1Bhsh> PMID:17589521
- Fgfr4: Fgfr4<tm1Axul>/Fgfr4<tm1Axul> PMID:20068154
- Fkbp8: Fkbp8<tm1Kei>/Fkbp8<tm1Kei> PMID:17573772
- Flnb: Flnb<Gt(BGB085)Byg>/Flnb<Gt(BGB085)Byg> PMID:17360453
- Fmn1: Fmn1<tm1Awb>/Fmn1<tm1Awb> PMID:18560567
- Fn3k: Fn3k<tm1Mvdc>/Fn3k<tm1Mvdc> PMID:16819943
- Gadd45a: Gadd45a<tm1Ajf>/Gadd45a<tm1Ajf> PMID:10508513
- Gadd45g: Gadd45g<tm1Mhol>/Gadd45g<tm1Mhol> PMID:16597604
- Glrx: Glrx<tm3Ysh>/Glrx<tm3Ysh> PMID:18586881
- Gopc: Gopc<tm1a(EUCOMM)Wtsi>/Gopc<tm1a(EUCOMM)Wtsi> PMID:25614626
- Gria2: Gria2<tm1Rsp>/Gria2<+> PMID:7502080
- Gt(ROSA)26Sor: Gt(ROSA)26Sor<tm6(tetO-dTomato,-Ctnnb1*)Bgh>/Gt(ROSA)26Sor<+> PMID:22344573
- Hgs: Hgs<tm1Tkh>/Hgs<tm1Tkh> PMID:15640163
- Hif1an: Hif1an<tm1.2Rsjo>/Hif1an<tm1.2Rsjo> PMID:20399150
- Hmgn1: Hmgn1<tm1Mbus>/Hmgn1<tm1Mbus> PMID:12660172
- Hsd17b12 (hydroxysteroid (17-beta) dehydrogenase 12): Hsd17b12<Gt(A030E06)Wrst>/Hsd17b12<+> PMID:20130115
- Hspa1a: Hspa1a<tm1Msk>/Hspa1a<tm1Msk> PMID:11713291; Hspa1a<tm1Msk>/Hspa1a<+> PMID:11713291; Hspa1a<tm1.1Msk>/Hspa1a<tm1.1Msk> PMID:11713291
- Hspa1b: Hspa1b<tm1Msk>/Hspa1b<tm1Msk> PMID:11713291; Hspa1b<tm1Msk>/Hspa1b<+> PMID:11713291; Hspa1b<tm1.1Msk>/Hspa1b<tm1.1Msk> PMID:11713291
- Hspg2 (perlecan (heparan sulfate proteoglycan 2)): Hspg2<tm1Rdgr>/Hspg2<tm1Rdgr> PMID:17213231
- Hsph1 (heat shock 105kDa/110kDa protein 1): Hsph1<tm1Kzn>/Hsph1<tm1Kzn> PMID:18658041
- Htatip2: Htatip2<tm1Hx>/Htatip2<tm1Hx> PMID:14695192; Htatip2<tm1Hx>/Htatip2<+> PMID:14695192
- Htt (huntingtin): Htt<tm3Szi>/Htt<tm3Szi> PMID:16403806
- Hus1: Hus1<tm1Led>/Hus1<tm2Rsw> PMID:17220276
- Icam1: Icam1<tm1Bay>/Icam1<tm1Bay> PMID:17291995
- Ifih1: Ifih1<tm1Aki>/Ifih1<tm1Aki> PMID:16625202
- Igf2bp1: Igf2bp1<Gt(XL009)Byg>/Igf2bp1<Gt(XL009)Byg> PMID:22948660
- Ikbkb: Ikbkb<tm1Trk>/Ikbkb<tm1Trk> PMID:10229185; Ikbkb<tm1Ver>/Ikbkb<tm1Ver> PMID:10195897
- Ing1: Ing1<Gt(OST206270)Lex>/Ing1<Gt(OST206270)Lex> PMID:17332334
- Ing2: Ing2<tm1.1Ccha>/Ing2<tm1.1Ccha> PMID:21124965
- Irak1: Irak1<tm1Wpfl>/Irak1<tm1Wpfl> PMID:9625767
- Itga4: Itga4<tm1Leg>/Itga4<tm1Leg> PMID:18583710
- Itgb1: Itgb1<tm14.1Ref>/Itgb1<tm14.1Ref> PMID:23702582; Itgb1<tm15.1Ref>/Itgb1<tm15.1Ref> PMID:23702582; Itgb1<tm14.1Ref>/Itgb1<tm15.1Ref> PMID:23702582
- Itpa (inosine triphosphatase (nucleoside triphosphate pyrophosphatase)): Itpa<tm1Skmi>/Itpa<tm1Skmi> PMID:19498443
- Itpr1 (inositol 1,4,5-trisphosphate receptor 1): Itpr1<opt>/Itpr1<opt> PMID:9302515
- Itprip: Itprip<tm1.1Snyd>/Itprip<tm1.1Snyd> PMID:20053891
- Jak2 (Janus kinase 2): Jak2<tm2.1Kpf>/Jak2<tm2.1Kpf> PMID:24169825
- Kif18a: Kif18a<gcd2>/Kif18a<gcd2> PMID:25824710
- Ksr1: Ksr1<tm1Kole>/Ksr1<tm1Kole> PMID:12874031
- Lamp2: Lamp2<tm1Psa>/Lamp2<tm1Psa> PMID:10972293
- Lats1: Lats1<tm1Noj>/Lats1<tm1Noj> PMID:23230145
- Lig4: Lig4<tm1Fwa>/Lig4<tm1Fwa> PMID:9823897; Lig4<tm1Fwa>/Lig4<tm1Fwa> PMID:10716994; Lig4<tm2.1Fwa>/Lig4<tm2.1Fwa> PMID:20133615
- Lin28a: Lin28a<tm1.1Gqda>/Lin28a<tm1.1Gqda> PMID:23666760
- Lmna: Lmna<tm1.1Otin>/Lmna<tm1.1Otin> PMID:22030750
- Lmx1a: Lmx1a<dr-J>/Lmx1a<dr-J> PMID:8242357
- Lrpap1: Lrpap1<tm1Her>/Lrpap1<tm1Her> PMID:7538675
- Ltbp4 (latent transforming growth factor beta binding protein 4): Ltbp4<Gt(U3Cre)1Vmel>/Ltbp4<Gt(U3Cre)1Vmel> PMID:12208849
- Mad1l1: Mad1l1<tm1.1Ktj>/Mad1l1<+> PMID:17210695
- Mad2l1: Mad2l1<tm1Sorg>/Mad2l1<+> PMID:17210695
- Map3k15: Map3k15<tm1Hijo>/Y PMID:23250415
- Map4k5: Map4k5<tm1Jhk>/Map4k5<tm1Jhk> PMID:16914735
- Mapk14: Mapk14<tm1Mms>/Mapk14<tm1Mms> PMID:10973481
- Mbd4: Mbd4<tm1Bird>/Mbd4<tm1Bird> PMID:12130785; Mbd4<tm1Wed>/Mbd4<tm1Wed> PMID:12417741
- Mbtps1: Mbtps1<wrt>/Mbtps1<wrt>
- Mdm2: Mdm2<tm1Glo>/Mdm2<+> PMID:17526734
- Mdm4: Mdm4<tm1Glo>/Mdm4<+> PMID:17526734
- Med24: Med24<tm1Rgr>/Med24<tm1Rgr> PMID:12093747
- Mettl2: Mettl2<em1Nju>/Mettl2<em1Nju> PMID:28655767
- Mettl6: Mettl6<em1Nju>/Mettl6<em1Nju> PMID:28655767
- Mettl8: Mettl8<em1Nju>/Mettl8<em1Nju> PMID:28655767
- Mia3: Mia3<tm1Lex>/Mia3<tm1Lex> PMID:21606205
- Mir195b: Mir195b<em1Dfra>/Mir195b<em1Dfra> PMID:38191655
- Mir34a: Mir34a<tm1.1Lhe>/Mir34a<tm1.1Lhe> PMID:22020437
- Mirc21: Mirc21<tm1.1Lhe>/Mirc21<tm1.1Lhe> PMID:22020437
- Mldhr: Mldhr<em1Zhgn>/Mldhr<em1Zhgn> PMID:33406399
- Mnt: Mnt<tm1.1Phu>/Mnt<tm1.1Phu> PMID:12970171
- Mpi: Mpi<Gt(OST90588)Lex>/Mpi<Gt(OST90588)Lex> PMID:16339137
- Mthfd1: Mthfd1<tm1.1Rzn>/Mthfd1<+> PMID:23704330
- Mtss1: Mtss1<Gt(CSC156)Byg>/Mtss1<Gt(CSC156)Byg> PMID:21695258
- Muc2: Muc2<tm1Avel>/Muc2<tm1Avel> PMID:11872843
- Mxi1: Mxi1<tm1Rdp>/Mxi1<tm1Rdp> PMID:9624006
- Ncoa3: Ncoa3<tm1Rsd>/Ncoa3<tm1Rsd> PMID:11087842
- Ncoa6: Ncoa6<tm1Hhs>/Ncoa6<tm1Hhs> PMID:17021013
- Ncstn: Ncstn<tm1Pcw>/Ncstn<tm1Pcw> PMID:12716934
- Nfkbia: Nfkbia<tm1Fey>/Nfkbia<tm1Fey> PMID:11067893
- Ngly1: Ngly1<tm1.1Tasuz>/Ngly1<tm1.1Tasuz> PMID:25605922
- Nnt: Nnt<N68K>/Nnt<N68K> PMID:16399503; Nnt<G745D>/Nnt<G745D> PMID:16399503
- Noa1: Noa1<tm1Tze>/Noa1<tm1Tze> PMID:21118999
- Nqo1: Nqo1<tm1Msho>/Nqo1<tm1Msho> PMID:19136651
- Nudt1: Nudt1<tm1Tts>/Nudt1<tm1Tts> PMID:12531017
- Nxn: Nxn<tm1Hmik>/Nxn<tm1Hmik> PMID:20970343
- Oma1: Oma1<tm1Otin>/Oma1<tm1Otin> PMID:22433842
- Orai1: Orai1<tm1Rao>/Orai1<tm1Rao> PMID:18591248
- P2rx7: P2rx7<tm1.1(P2RX7)Jde>/P2rx7<tm2.1(P2RX7*)Jde> PMID:29079688
- Pabpc1l: Pabpc1l<tm1.1Esel>/Pabpc1l<tm1.1Esel> PMID:22621333
- Panx1: Panx1<tm1a(KOMP)Wtsi>/Panx1<tm1a(KOMP)Wtsi> PMID:21606493
- Parl: Parl<tm1.1Bdes>/Parl<tm1.1Bdes> PMID:16839884
- Pcmt1: Pcmt1<tm1Scl>/Pcmt1<tm1Scl> PMID:9177182; Pcmt1<tm1Shs>/Pcmt1<tm1Shs> PMID:9482793
- Pdia3: Pdia3<Gt(RST003)Byg>/Pdia3<Gt(RST003)Byg> PMID:20022947; Pdia3<Gt(RST003)Byg>/Pdia3<Gt(RST003)Byg> PMID:21941299
- Peli3: Peli3<tm1.1Arte>/Peli3<tm1.1Arte> PMID:23042151
- Pex7: Pex7<tm1Nbra>/Pex7<tm1Nbra> PMID:20060764
- Pfn2: Pfn2<tm1Wit>/Pfn2<tm1Wit> PMID:17541406
- Pgp: Pgp<tm1.2Ango>/Pgp<tm1.2Ango> PMID:27731369
- Phip: Phip<Gt(RRJ571)Byg>/Phip<Gt(RRJ571)Byg> PMID:20816727
- Picalm: Picalm<tm1Towa>/Picalm<tm1Towa> PMID:22363754
- Pik3ca: Pik3ca<tm1.1Jjz>/Pik3ca<tm1.1Jjz> PMID:17060635
- Pik3r4: Pik3r4<mbe>/Pik3r4<mbe> PMID:29311744
- Pink1: Pink1<tm1Vbae>/Pink1<tm1Vbae> PMID:21385841
- Pip4p1: Pip4p1<tm1(KOMP)Wtsi>/Pip4p1<tm1(KOMP)Wtsi> PMID:29644770
- Pip5k1c: Pip5k1c<tm2.1Ref>/Pip5k1c<tm2.1Ref> PMID:22976293; Pip5k1c<tm1.2Ref>/Pip5k1c<tm1.2Ref> PMID:22976293
- Pitrm1 (pitrilysin metallepetidase 1): Pitrm1<tm1a(KOMP)Wtsi>/Pitrm1<+> PMID:26697887
- Piwil2: Piwil2<tm1.1Doca>/Piwil2<tm1.1Doca> PMID:22020280; Piwil2<tm2.2Doca>/Piwil2<tm2.2Doca> PMID:23706823
- Pml: Pml<tm1Ppp>/Pml<tm1Ppp> PMID:9488655
- Pmm2: Pmm2<tm1.1Cknr>/Pmm2<tm2.1Cknr> PMID:22157680
- Pmp22: Pmp22<Tr-J>/Pmp22<+> PMID:15748170
- Pms2: Pms2<tm1Lisk>/Pms2<tm1Lisk> PMID:17785530
- Ppp1r15a: Ppp1r15a<tm1Dron>/Ppp1r15a<tm1Dron> PMID:12606582; Ppp1r15a<tm1Kii>/Ppp1r15a<tm1Kii> PMID:12824288
- Prdm11: Prdm11<tm1.1Ahl>/Prdm11<tm1.1Ahl> PMID:25499759
- Prdx3: Prdx3<Gt(Betageo-puro)711Lex>/Prdx3<Gt(Betageo-puro)711Lex> PMID:17316558
- Pten: Pten<tm1Engc>/Pten<+> PMID:23475934
- Ptk2: Ptk2<tm1.1Itl>/Ptk2<tm1.1Itl> PMID:20442405
- Ptpn13: Ptpn13<tm1Gru>/Ptpn13<tm1Gru> PMID:17306571
- Ptpra (protein tyrosine phosphatase receptor type A): Ptpra<tm1Sap>/Ptpra<tm1Sap> PMID:10339427
- Qtrt1: Qtrt1<Gt(S12-11A1)Sor>/Qtrt1<Gt(S12-11A1)Sor> PMID:21487017; Qtrt1<Gt(S12-11A1)Sor>/Qtrt1<+> PMID:21487017
- Rad54l: Rad54l<tm1Jhjh>/Rad54l<tm1Jhjh> PMID:12727892
- Rarres1: Rarres1<tm1.2Mhl>/Rarres1<tm1.2Mhl> PMID:35541897
- Rassf1: Rassf1<tm1.2Brd>/Rassf1<tm1.2Brd> PMID:16135822
- Rbbp4: Rbbp4<em1(IMPC)Mbp>/Rbbp4<em1(IMPC)Mbp> PMID:32285100
- Rbm47 (RNA binding motif protein 47): Rbm47<Gt(D027B04)Wrst>/Rbm47<Gt(D027B04)Wrst> PMID:24916387
- Rbmxl2: Rbmxl2<tm1.2Dell>/Rbmxl2<tm1.2Dell> PMID:30674417
- Rhob: Rhob<tm1Gcp>/Rhob<tm1Gcp> PMID:11564874
- Rigi: Rigi<tm1Aki>/Rigi<tm1Aki> PMID:16625202
- Rpl24: Rpl24<Bst>/Rpl24<+> PMID:15289434
- Rps6: Rps6<tm1Om>/Rps6<tm1Om> PMID:16166381
- Rtel1: Rtel1<tm2.1Hdin>/Rtel1<tm2.1Hdin> PMID:24115439
- Ryr1 (ryanodine receptor 1, skeletal muscle): Ryr1<tm1Alle>/Ryr1<tm1Alle> PMID:9054435
- S1pr3: S1pr3<tm1Jch>/S1pr3<tm1Jch> PMID:11443127
- Sall4: Sall4<tm1Yam>/Sall4<tm1Yam> PMID:19476507
- Samhd1: Samhd1<tm1d(EUCOMM)Wtsi>/Samhd1<tm1d(EUCOMM)Wtsi> PMID:23972988
- Scamp1: Scamp1<tm1Sud>/Scamp1<tm1Sud> PMID:10551807
- Scarf1 (scavenger receptor class F, member 1): Scarf1<tm1Tkms>/Scarf1<tm1Tkms> PMID:23892722
- Setd1a (SET domain containing 1A): Setd1a<tm1Afst>/Setd1a<tm1Afst> PMID:24550110
- Sgms2: Sgms2<tm1Jia>/Sgms2<tm1Jia> PMID:19286635; Sgms2<tm1Kenw>/Sgms2<tm1Kenw> PMID:21669879
- Shc1: Shc1<tm1Paw>/Shc1<tm1Paw> PMID:10809671
- Shh: Shh<tm3(cre)Chg>/Shh<tm3(cre)Chg> PMID:20400693
- Sirt3: Sirt3<tm1.1Cxd>/Sirt3<tm1.1Cxd> PMID:18794531
- Slc12a6: Slc12a6<tm1Tjj>/Slc12a6<tm1Tjj> PMID:14532115
- Slc15a2: Slc15a2<tm1Dsmi>/Slc15a2<tm1Dsmi> PMID:12473671
- Slc1a2: Slc1a2<tm1Kta>/Slc1a2<+> PMID:16753145
- Slc25a25: Slc25a25<tm1.1Kz>/Slc25a25<tm1.1Kz> PMID:21296886
- Slc26a2: Slc26a2<tm1Aros>/Slc26a2<tm1Aros> PMID:15703192
- Slc27a2 (solute carrier family 27 (fatty acid transporter), member 2): Slc27a2<tm1Kds>/Slc27a2<tm1Kds> PMID:12719378
- Slc7a1: Slc7a1<tm1Rbmn>/Slc7a1<tm1Rbmn> PMID:9106662
- Slc9a9: Slc9a9<tm2d(KOMP)Wtsi>/Slc9a9<tm2d(KOMP)Wtsi> PMID:29362376
- Slco2a1: Slco2a1<tm1.2Vsch>/Slco2a1<tm1.2Vsch> PMID:20083684
- Smg1: Smg1<Gt(RRT449)Byg>/Smg1<Gt(RRT449)Byg> PMID:20566848
- Smurf2: Smurf2<tm1Yez>/Smurf2<tm1Yez> PMID:22045334
- Snapin (SNAP-associated protein): Snapin<tm1Zhs>/Snapin<tm1Zhs> PMID:24373968
- Snx27: Snx27<tm1Lslo>/Snx27<tm1Lslo> PMID:21300787
- Sod2: Sod2<tm1Cje>/Sod2<tm1Cje> PMID:9927656
- Sptan1: Sptan1<Gt(RRQ171)Byg>/Sptan1<Gt(RRQ171)Byg> PMID:22159418
- Stat1: Stat1<tm1Rds>/Stat1<tm1Rds> PMID:8608597
- Stc2: Stc2<tm1Gthi>/Stc2<tm1Gthi> PMID:21746875
- Stim1: Stim1<tm1.1Rao>/Stim1<tm1.1Rao> PMID:18327260; Stim1<Gt(GST050)Byg>/Stim1<Gt(GST050)Byg> PMID:21941299
- Stim2: Stim2<tm1.1Rao>/Stim2<tm1.1Rao> PMID:18327260
- Stk11: Stk11<tm1.2Rdp>/Stk11<tm1.2Rdp> PMID:12226664; Stk11<tm1.1Arte>/Stk11<tm1.1Arte> PMID:24295069
- Stub1: Stub1<tm1Cpat>/Stub1<tm1Cpat> PMID:14532117
- Sult1a1: Sult1a1<tm1Glatt>/Sult1a1<tm1Glatt> PMID:24802129
- Sult1d1: Sult1d1<tm1Glatt>/Sult1d1<tm1Glatt> PMID:24802129
- Sv2a: Sv2a<tm1Baj>/Sv2a<tm1Baj> PMID:11483953
- Syt7: Syt7<tm1Nan>/Syt7<tm1Nan> PMID:12925704
- Tab1: Tab1<tm1Geny>/Tab1<tm1Geny> PMID:12464436
- Tax1bp1 (Tax1 (human T cell leukemia virus type I) binding protein 1): Tax1bp1<GT(RRJ464)Byg>/Tax1bp1<GT(RRJ464)Byg> PMID:17703191
- Tdrd5: Tdrd5<tm1Sait>/Tdrd5<tm1Sait> PMID:21383078
- Tdrkh: Tdrkh<tm1.2Hfl>/Tdrkh<tm1.2Hfl> PMID:23714778
- Tent2: Tent2<tm1Tomo>/Tent2<tm1Tomo> PMID:17927953
- Terc: Terc<tm1Rdp>/Terc<tm1Rdp> PMID:17785530
- Thap11: Thap11<tm1.1Tpz>/Thap11<tm1.1Tpz> PMID:18585351
- Tmub1: Tmub1<tm1(KOMP)Vlcg>/Tmub1<tm1(KOMP)Vlcg> PMID:31867855
- Top1mt: Top1mt<tm1.1Hlzh>/Top1mt<tm1.1Hlzh> PMID:22911747
- Traf2: Traf2<tm1Mak>/Traf2<tm1Mak> PMID:9390694
- Trip11: Trip11<m1Mawa>/Trip11<m1Mawa> PMID:20089971
- Trp53: Trp53<tm1Brd>/Trp53<tm1Brd> PMID:10508513; Trp53<tm1Ldo>/Trp53<+> PMID:11780111; Trp53<tm3.1Holl>/Trp53<tm3.1Holl> PMID:17172844; 2 more
- Trp53bp1: Trp53bp1<tm1Jc>/Trp53bp1<tm1Jc> PMID:23254285
- Trpm7 (transient receptor potential cation channel, subfamily M, member 7): Trpm7<tm1Agry>/Trpm7<tm1Agry> PMID:21045827
- Ttbk2: Ttbk2<tm1Dral>/Ttbk2<tm1Dral> PMID:30532139
- Ttll5: Ttll5<tm1.1N>/Ttll5<tm1.1N> PMID:23558686
- Tut4: Tut4<Gt(RRR277)Byg>/Tut4<Gt(RRR277)Byg> PMID:23209448
- Ube2o: Ube2o<tm1.1(KOMP)Mbp>/Ube2o<tm1.1(KOMP)Mbp> PMID:28162974
- Ube4b (ubiquitination factor E4B): Ube4b<tm1Kei>/Ube4b<tm1Kei> PMID:16314518
- Usp36: Usp36<Gt(EUCE00141e03)Hmgu>/Usp36<Gt(EUCE00141e03)Hmgu> PMID:29273634
- Usp4: Usp4<tm1Xilu>/Usp4<tm1Xilu> PMID:21522127
- Vim: Vim<tm1Cba>/Vim<tm1Cba> PMID:9625752; Vim<tm2Cba>/Vim<tm2Cba> PMID:9625752
- Wdpcp: Wdpcp<cys40>/Wdpcp<cys40> PMID:24302887
- Wrn: Wrn<tm1Lgu>/Wrn<tm1Lgu> PMID:10757812
- Xpa: Xpa<tm1Hvs>/Xpa<tm1Hvs> PMID:16904611
- Xpc (xeroderma pigmentosum, complementation group C): Xpc<tm1Brd>/Xpc<tm1Brd> PMID:7675084
- Xrcc4 (X-ray repair complementing 4): Xrcc4<tm1Fwa>/Xrcc4<tm1Fwa> PMID:10716994
- Xrcc6: Xrcc6<tm1Gcl>/Xrcc6<tm1Gcl> PMID:9294146; Xrcc6<tm1Fwa>/Xrcc6<tm1Fwa> PMID:9390689; Xrcc6<tm1Fwa>/Xrcc6<tm1Fwa> PMID:10716994
- Zbtb32: Zbtb32<Gt(IST12443F7)Tigm>/Zbtb32<Gt(IST12443F7)Tigm> PMID:22965116
- Zc3h12a: Zc3h12a<tm1Aki>/Zc3h12a<tm1Aki> PMID:19322177
- Zc3hav1: Zc3hav1<tm1Aki>/Zc3hav1<tm1Aki> PMID:23836649
- Zfand2a: Zfand2a<Gt(XM071)Byg>/Zfand2a<Gt(XM071)Byg> PMID:16973439
- Zfp809: Zfp809<Gt(F065A07)Wrst>/Zfp809<Gt(F065A07)Wrst> PMID:25737282; Zfp809<tm1a(KOMP)Wtsi>/Zfp809<tm1a(KOMP)Wtsi> PMID:25737282
- Zmpste24: Zmpste24<tm1Sgy>/Zmpste24<tm1Sgy> PMID:12235369
